Organism: Rattus norvegicus
Source: miEAA, miRWalk GO mature

microRNAs (1):
rno-miR-122-5p

microRNA set: GO0032006 regulation of tor signaling cascade
